# OPC_34, allen brain

Organism: Homo sapiens
Source: Human Reference Atlas ASCT+B tables
Organ: allen brain
References: Siletti, Kimberly et al. 2022. "Transcriptomic diversity of cell types across the adult human brain." bioRxiv. https://doi.org/10.1101/2022.10.12.511898; https://doi.org/10.1101/2022.10.12.511898

Gene markers (3):
OLIG1, RP4-668E10.4, RP11-197H3.1

Located in: brain
